# chitobiosyldiphosphodolichol beta-mannosyltransferase activity

Organism: Mus musculus
Source: Gene Ontology annotations
Aspect: molecular function
Evidence codes: IEA electronic annotation; ISO sequence orthology; ISS sequence or structural similarity

Catalysis of the reaction: an N,N'-diacetylchitobiosyl-diphospho-di-trans,poly-cis-dolichol + GDP-alpha-D-mannose = a beta-D-Man-(1->4)-beta-D-GlcNAc-(1->4)-alpha-D-GlcNAc-diphospho-di-trans,poly-cis-dolichol + GDP + H+.

Genes annotated directly (1):
- Alg1 (ALG1 chitobiosyldiphosphodolichol beta-mannosyltransferase): enables, IEA; ISS; ISO

Identifier: GO:0004578
Parent terms: is a beta-1,4-mannosyltransferase activity; is a GlcNAc(2)-PP-Dol mannosyltransferase activity
